Organism: Homo sapiens
Source: Enrichr library Rummagene transcription factors
Set type: gene sets mined from supplementary tables of open-access papers
Resource: https://rummagene.com/

Genes (21):
- ADGRG3 (adhesion G protein-coupled receptor G3)
- AVP (arginine vasopressin)
- CDH24 (cadherin 24)
- COL8A1 (collagen type VIII alpha 1 chain)
- CYP1B1 (cytochrome P450 family 1 subfamily B member 1)
- FGFR1OP2 (FGFR1 oncogene partner 2)
- GGA3 (golgi associated, gamma adaptin ear containing, ARF binding protein 3)
- HERPUD1 (homocysteine inducible ER protein with ubiquitin like domain 1)
- IL18R1 (interleukin 18 receptor 1)
- KRTAP12-2 (keratin associated protein 12-2)
- KRTAP12-3 (keratin associated protein 12-3)
- LCMT2 (leucine carboxyl methyltransferase 2)
- MAP6 (microtubule associated protein 6)
- MTIF3 (mitochondrial translational initiation factor 3)
- OCSTAMP (osteoclast stimulatory transmembrane protein)
- PALD1 (phosphatase domain containing paladin 1)
- ROR1 (ROR family WNT receptor 1)
- SH3BP4 (SH3 domain binding protein 4)
- SLC6A4 (solute carrier family 6 member 4)
- TMEM150B (transmembrane protein 150B)
- TRIM23 (tripartite motif containing 23)

Set: PMC10243915-uxad037 Suppl Supplementary Table s1a.pdf-219-IKZF1 IKZF1
Study: PMC10243915
